Disease: pyoderma gangrenosum
Species: Mus musculus
Database: Alliance of Genome Resources disease annotations
Description: An idiopathic, rapidly evolving, and severely debilitating disease occurring most commonly in association with chronic ulcerative colitis. It is characterized by the presence of boggy, purplish ulcers with undermined borders, appearing mostly on the legs. The majority of cases are in people between 40 and 60 years old. Its etiology is unknown.
Identifier: DOID:8553
Parent terms: is a pyoderma; is a chronic ulcer of skin; is a vascular skin disease
Child terms with annotated genes: PAPA syndrome (1)
Evidence codes: IEA electronic annotation

Associated genes (2):
- Mmp2 (matrix metallopeptidase 2): marker via orthology, IEA based on MMP2 (Hsa)
- Mmp9 (matrix metallopeptidase 9): marker via orthology, IEA based on MMP9 (Hsa)

Further genes annotated to more specific terms (1):
- Pstpip1 (proline-serine-threonine phosphatase-interacting protein 1)
